# cation transport (GO:0006812)

Organism: Caenorhabditis elegans
Source: WormEnrichr library GO Biological Process GeneRIF
Set type: genes linked to the term through PubMed papers that mention both

Genes (20):
- trpa-1 (Ion transport domain-containing protein;Transient receptor potential cation channel subfamily A member 1 homolog)
- osm-9 (Ion transport domain-containing protein)
- fpn-1.1 (Solute carrier family 40 member)
- aak-2 (5'-AMP-activated protein kinase catalytic subunit alpha-2)
- snf-5 (Sodium-dependent transporter snf-5)
- nuo-6 (NADH dehydrogenase)
- cil-7 (CILiary localization)
- mir-60 (ncRNA)
- hif-1 (Hypoxia-inducible factor 1;PAS domain-containing protein)
- ttm-1 (Zinc transporter ttm-1)
- slc-25A37 (Mitoferrin)
- ocr-2 (Ion transport domain-containing protein)
- pkc-2 (Protein kinase C;Protein kinase C-like 2)
- cox-5B (COX5B-domain-containing protein)
- pdr-1 (E3 ubiquitin-protein ligase parkin;RBR-type E3 ubiquitin transferase;Ubiquitin-like domain-containing protein)
- pmk-3 (Mitogen-activated protein kinase pmk-3;mitogen-activated protein kinase)
- gcy-14 (Receptor-type guanylate cyclase gcy-14)
- cnnm-1 (Metal transporter cnnm-1)
- hizr-1 (High zinc activated nuclear receptor protein)
- cnnm-3 (Metal transporter cnnm-3)
